exaggerated startle response
Homo sapiens, Harmonizome dataset HPO Gene-Disease Associations

An exaggerated startle reaction in response to a sudden unexpected visual or acoustic stimulus, or a quick movement near the face. (Human Phenotype Ontology, HP_0002267)

Link: http://compbio.charite.de/hpoweb/showterm?id=HP:0002267
Set type: phenotype
Association: gene-phenotype associations by mapping disease genes to disease phenotypes
Measurement: association by data aggregation

Genes (7):
- ARHGEF9 (Cdc42 guanine nucleotide exchange factor 9)
- ASNS (asparagine synthetase (glutamine-hydrolyzing))
- FKTN (fukutin)
- GLRA1 (glycine receptor alpha 1)
- GLRB (glycine receptor beta)
- GM2A (ganglioside GM2 activator)
- HEXA (hexosaminidase subunit alpha)
